autosomal dominant cutis laxa
Homo sapiens, Rat Genome Database disease ontology annotations

A cutis laxa characterized by autosomal dominant inheritance of skin that is loose, hanging, wrinkled and lacking in elasticity.

Identifier: DOID:0070142
Synonyms: ADCL; dominant cutis laxa
Parent terms: is a autosomal dominant disease; is a cutis laxa
Child terms with annotated genes: autosomal dominant cutis laxa 1 (1); autosomal dominant cutis laxa 3 (1); autosomal dominant cutis laxa 2 (1)
Evidence codes: EXP inferred from experiment; IAGP association of genotype and phenotype

Genes annotated directly (3):
- ALDH18A1 (aldehyde dehydrogenase 18 family member A1): EXP from CTD
- ELN (elastin): EXP from CTD; IAGP from ClinVar PMID:10942104; IAGP from ClinVar PMID:18348261
- FBLN5 (fibulin 5): EXP from CTD; IAGP from ClinVar PMID:16374472
